Organism: Danio rerio
Source: FishEnrichr library GO Biological Process GeneRIF Predicted zscore
Set type: genes predicted for the term from their co-expression with genes already linked to it

Genes (97):
wls, ajuba, ism1, smarca4a, esco2, vox, has2, cxcr4a, ddx39ab, foxq1a, elavl1a, prmt5, pak4, ano1a, sall4, arf1, runx2b, snu13b, tdgf1, exoc5, grhl1, uhrf1, ybx1, cfl1l, vangl2,
ror2, gspt1l, cemip2, tp53bp2a, twist3, slc16a1b, dlx3b, wnt5b, myh9a, dvl2, krt8, fbl, lum, ippk, amotl2a, mych, ccne1, tbxta, vgll4l, rab8a, tnpo2a, ntn5, enpp2, ar, mapk14a,
fgfr1a, grhl3, tjp3, tmprss4a, ptgdsb.1, yap1, wnt11, plrg1, dtl, osr1, col1a1b, ctnna1, cdh1, etv4, tfap2c, snai1a, cd2ap, cdk9, nucleolin, vrtn, ncaph, slc43a1a, jupa, cxadr, creb3l2,
pappa2, pou5f3, pard6gb, tor1, tp63, cldnb, akap12b, inppl1a, tbx16, rac1a, plxnb2a.1, aqp3a, pip5k1aa, cdt1, id1, slc26a2, cavin1b, sox11b, cav1, apela, ezh2, ctcf

Set: protein farnesylation (GO:0018343)
